Organism: Homo sapiens
Source: Enrichr library InterPro Domains 2019
Set type: genes whose proteins contain a domain or belong to a family
Resource: https://www.ebi.ac.uk/interpro/

Genes (17):
- NBPF1 (NBPF member 1)
- NBPF10 (NBPF member 10)
- NBPF11 (NBPF member 11)
- NBPF12 (NBPF member 12)
- NBPF14 (NBPF member 14)
- NBPF15 (NBPF member 15)
- NBPF19 (NBPF member 19)
- NBPF20 (NBPF member 20)
- NBPF26 (NBPF member 26)
- NBPF3 (NBPF member 3)
- NBPF4 (NBPF member 4)
- NBPF5P (NBPF member 5, pseudogene)
- NBPF6 (NBPF member 6)
- NBPF7P (NBPF member 7, pseudogene)
- NBPF8 (NBPF member 8)
- NBPF9 (NBPF member 9)
- PDE4DIP (phosphodiesterase 4D interacting protein)

Set: Olduvai domain
